# Thrombus

Organism: Homo sapiens
Source: DisGeNET, curated associations
Class: Pathologic Function

Associated genes (46):
- AGT (angiotensinogen): score 0.30; CTD; 2 papers
- SERPINC1 (serpin family C member 1): score 0.30; CTD; 4 papers
- BDKRB2 (bradykinin receptor B2): score 0.30; CTD; 1 papers
- CD2 (CD2 molecule): score 0.30; CTD; 1 papers
- CRP (C-reactive protein): score 0.30; CTD; 1 papers
- CYP2C19 (cytochrome P450 family 2 subfamily C member 19): score 0.30; CTD; 1 papers
- CYP3A5 (cytochrome P450 family 3 subfamily A member 5): score 0.30; CTD; 1 papers
- EPO (erythropoietin): score 0.30; CTD; 2 papers
- F2 (coagulation factor II, thrombin): score 0.30; CTD; 4 papers
- F3 (coagulation factor III, tissue factor): score 0.30; CTD; 2 papers
- F5 (coagulation factor V): score 0.30; CTD; 2 papers
- F9 (coagulation factor IX): score 0.30; CTD; 1 papers
- F10 (coagulation factor X): score 0.30; CTD; 1 papers
- FCGR2A (Fc gamma receptor IIa): score 0.30; CTD; 1 papers
- FGA (fibrinogen alpha chain): score 0.30; CTD; 1 papers
- FLT3 (fms related receptor tyrosine kinase 3): score 0.30; CTD; 1 papers
- FUT4 (fucosyltransferase 4): score 0.30; CTD; 1 papers
- GAS6 (growth arrest specific 6): score 0.30; CTD; 4 papers
- GP1BA (glycoprotein Ib platelet subunit alpha): score 0.30; CTD; 1 papers
- GUCY1A1 (guanylate cyclase 1 soluble subunit alpha 1): score 0.30; CTD; 1 papers
- HGF (hepatocyte growth factor): score 0.30; CTD; 1 papers
- HMOX1 (heme oxygenase 1): score 0.30; CTD; 1 papers
- KLKB1 (kallikrein B1): score 0.30; CTD; 1 papers
- MAS1 (MAS1 proto-oncogene, G protein-coupled receptor): score 0.30; CTD; 1 papers
- P2RY1 (purinergic receptor P2Y1): score 0.30; CTD; 1 papers
- SERPINE1 (serpin family E member 1): score 0.30; CTD; 2 papers
- PDE3A (phosphodiesterase 3A): score 0.30; CTD; 1 papers
- PF4 (platelet factor 4): score 0.30; CTD; 4 papers
- PLAT (plasminogen activator, tissue type): score 0.30; CTD; 4 papers
- PLAU (plasminogen activator, urokinase): score 0.30; CTD; 6 papers
- PODXL (podocalyxin like): score 0.30; CTD; 1 papers
- PROC (protein C, inactivator of coagulation factors Va and VIIIa): score 0.30; CTD; 4 papers
- PROS1 (protein S): score 0.30; CTD; 2 papers
- PTGER3 (prostaglandin E receptor 3): score 0.30; CTD; 1 papers
- PTGS2 (prostaglandin-endoperoxide synthase 2): score 0.30; CTD; 1 papers
- SELP (selectin P): score 0.30; CTD; 1 papers
- THBD (thrombomodulin): score 0.30; CTD; 2 papers
- TNF (tumor necrosis factor): score 0.30; CTD; 1 papers
- TYRO3 (TYRO3 protein tyrosine kinase): score 0.30; CTD; 1 papers
- VWF (von Willebrand factor): score 0.30; CTD; 2 papers
- KLF4 (KLF transcription factor 4): score 0.30; CTD; 1 papers
- MERTK (MER proto-oncogene, tyrosine kinase): score 0.30; CTD; 1 papers
- SIRT1 (sirtuin 1): score 0.30; CTD; 1 papers
- P2RY12 (purinergic receptor P2Y12): score 0.30; CTD; 1 papers
- VKORC1 (vitamin K epoxide reductase complex subunit 1): score 0.30; CTD; 1 papers
- BCRP3 (BCR pseudogene 3): score 0.30; CTD; 1 papers

UMLS: C0087086
